Organism: Homo sapiens
Source: Harmonizome dataset PFOCR Pathway Figure Associations 2023
Set type: pathway

Genes (11):
- TLR9 (toll like receptor 9)
- TLR4 (toll like receptor 4)
- LTA (lymphotoxin alpha)
- TLR8 (toll like receptor 8)
- TLR7 (toll like receptor 7)
- TLR5 (toll like receptor 5)
- CD14 (CD14 molecule)
- IL6 (interleukin 6)
- TLR3 (toll like receptor 3)
- ICAM1 (intercellular adhesion molecule 1)
- MYD88 (MYD88 innate immune signal transduction adaptor)

Set: PMC2666391__F2
Toll-Like Receptors and Corneal Innate Immunity (Pathway Figure Optical Character Recognition, )
Study: PMC2666391
Link: https://pfocr.wikipathways.org/figures/PMC2666391__F2.html
